ZNF28 (zinc finger protein 28)
Homo sapiens, ChEA3 tissue library, prostate

Content: genes co-expressed with the factor in samples of this tissue

Co-expressed genes (300):
ZNF468, ZNF525, ZNF845, ZNF260, ANKEF1, ZNF41, MTERF1, ZNF254, CTD-2331H12.8, ZNF805, KLHL8, BLTP3B, ZNF256, KLHL11, SPTY2D1, PIK3C2A, ZNF816, CREB1, C21orf91, RP11-618P13.1, ZNF81, GTPBP10, FNIP1, ZNF701, DCUN1D1,
ZNF420, ZNF14, CTDSPL2, THUMPD3, C2orf69, ARK2N, ZNF17, PARG, LIN54, WDR89, ZNF148, UBE4A, ZKSCAN2, REST, LIN7C, EXPH5, NSUN3, ALG10, ZNF322, AQR, ZNF286A, ZNF134, UBE3A, PRPF18, MFAP3,
SLC30A5, LARP4, BMS1, EAF1, DDX6, BRCC3, MIER3, TRPM7, ZNF808, CHM, CCNT1, ZBTB33, INTS2, ZBTB11, ZNF252P, UEVLD, USP37, ZNF480, FAM91A1, CFAP97, TMF1, DGKE, AGGF1, RNF6, RP11-611O2.3,
SRFBP1, MMAA, RAPGEF6, RP11-255H23.2, POLK, SBNO1, ZNF616, DBT, ZNF267, MTPAP, GSK3B, ZMYM4, PANK3, ZNF441, LNPK, THAP5, SPOPL, IQCH, TRIM23, RMND5A, RLIM, HSPA14, CRNKL1, ZNF184, API5,
RP11-27I1.4, ZNF57, NEK4, LACTB, RP11-15H20.8, GPAM, RAD17, ZNF175, ZNF543, USP46, MTRF1L, LRRC8B, UTP15, ZNF800, SYAP1, CSNK1G1, RP11-755J8.1, IDE, ZNF490, SYNJ1, AHCTF1, STX17, USP3, GRPEL2, MPZL3,
SMAD5, USP47, ETFDH, ZNF195, OBI1, ARPP19, ZBED5, WRN, ZNF92, ZNF654, NANP, JADE3, ZNF813, SLC25A30, PPAT, ZNF823, ZNF627, PBRM1, STYX, GTF2A1, RCL1, CPSF2, ZNF100, NPAT, LYPD8,
TMEM33, LCORL, CDK14, CEP76, SUZ12, NUP50, ATP7A, ERI2, CDC40, POLR3B, TTC21B, SHOC2, CUL5, POLR2B, ZNF770, DCP2, NDUFS1, ZNF749, HOMER1, ZNF138, RP11-313J2.1, PDHX, VCPIP1, ARID2, SMU1,
CLPX, ZNF778, IREB2, MKRN3, KLHL28, SEC24A, BAG5, SVIP, NUFIP2, WDR7, SEH1L, ACVR2A, DHX29, HEATR1, PTER, DDX10, SOCS4, PAK2, TBK1, VMA12, ANKRD20A8P, USP15, SLC25A51, KIAA0586, RABL3,
RLF, HBS1L, RTKN2, ZNF280C, ZNF644, MDM2, ZNF699, ST13, CTR9, ZNF836, RP2, ZNF680, MAK16, ZNF883, C3orf38, CCDC47, WDR12, ZNF780A, MRPS31, FRS2, CTTNBP2NL, LRRC58, TRIP11, USP9X, MCPH1,
FYTTD1, CLCN3, RPS6KB1, ZNF107, IFT70A, TYW3, ZNF583, CEP70, ZNF799, KIAA1143, ZNF717, MID2, ZNF736, ZNF398, CEP97, CPNE3, VPS37A, SUV39H2, KLHL9, FBXW11, HDX, AC006116.27, LRRC37A16P, SPPL2A, NIFK,
MFN1, MAP3K1, SLC30A6, ACAP2, EIF2AK3, NSF, SEC23IP, CAPRIN1, SMC5, ASAH2B, KIF27, ZNF578, LMLN, ATL3, LNX2, PRKAA1, RRM2B, SELENOI, ERCC6, MED1, ZNF678, ZNF253, STRBP, SLC9A7, SMCHD1,
ZNF137P, UFL1, ZNF772, RPAP3, PPP4R2, RBAK, PSMD6, NECAP1, STAM, ZBTB21, PGGT1B, ZNF573, KIF5B, ERCC4, FBXO28, AC025335.1, GSPT1, THRB, ZNF430, DTWD2, WDR3, TMEM161B, ABHD5, ANKIB1, AP5M1
